Semliki Forest virus C protein
Homo sapiens, Enrichr library Virus-Host PPI P-HIPSTer 2020

Set type: human proteins that interact, or are predicted to interact, with a virus or viral protein
Resource: http://phipster.org/

Genes (21):
- APP (amyloid beta precursor protein)
- ATM (ATM serine/threonine kinase)
- BAG3 (BAG cochaperone 3)
- BRCA1 (BRCA1 DNA repair associated)
- CSNK2A1 (casein kinase 2 alpha 1)
- CTNNB1 (catenin beta 1)
- EGFR (epidermal growth factor receptor)
- EP300 (EP300 lysine acetyltransferase)
- FN1 (fibronectin 1)
- GRB2 (growth factor receptor bound protein 2)
- SFN (stratifin)
- SRC (SRC proto-oncogene, non-receptor tyrosine kinase)
- STAT1 (signal transducer and activator of transcription 1)
- STAT3 (signal transducer and activator of transcription 3)
- TRIB3 (tribbles pseudokinase 3)
- YWHAB (tyrosine 3-monooxygenase/tryptophan 5-monooxygenase activation protein beta)
- YWHAE (tyrosine 3-monooxygenase/tryptophan 5-monooxygenase activation protein epsilon)
- YWHAG (tyrosine 3-monooxygenase/tryptophan 5-monooxygenase activation protein gamma)
- YWHAH (tyrosine 3-monooxygenase/tryptophan 5-monooxygenase activation protein eta)
- YWHAQ (tyrosine 3-monooxygenase/tryptophan 5-monooxygenase activation protein theta)
- YWHAZ (tyrosine 3-monooxygenase/tryptophan 5-monooxygenase activation protein zeta)
